NCIH1650
Homo sapiens, Harmonizome dataset DepMap CRISPR Gene Dependency

Non-Small Cell Lung Cancer cell line (Cancer Dependency Map)

Link: https://depmap.org/portal/cell_line/ACH-000035
Set type: cell line
Association: gene-cell line associations by sensitivity of cell line to gene knockdown
Measurement: relative cell proliferation

Genes (477):
GPR148, LMAN2L, PLLP, ISG15, EVA1A, ZC3H7A, TMEM150A, NLRC5, ANKRD23, C16orf78, SPRYD3, CES5A, ZC3H6, CETP, FAM161A, CSTL1, CYP4F22, M1AP, FAM178B, TEKT3, TMEM252, FBLN7, CHST10, ACOXL, TSPAN11,
ANKRD33, CREB3L4, LYG2, DSG1, RFX8, DEF6, SNAI1, SYNDIG1, TMEM182, ACTG2, OR13A1, WDPCP, IL38, CHMP4A, RGN, SENP7, ZNF333, FAM241B, OTX1, TRABD2A, LOXL3, CNNM4, IL12RB1, ADHFE1, F11R,
ELMOD3, SYT17, GJC1, DQX1, CEP89, CSNK2A2, MMP15, TPRA1, ENTREP1, CRYBA1, PCSK9, CYP27C1, ACKR5, IL1RN, TDRD6, TJAP1, WDR45, MMP2, C2orf42, PSD4, CABCOCO1, IL37, STAT1, USP31, ANKS4B,
PROKR1, GIT1, TMOD1, SLC7A9, SLAMF8, SAV1, FLG2, LYG1, CEP68, PLCB2, RASGEF1A, MLIP, GJB7, ESYT3, PLA2G4C, SLC43A1, MYBPC3, INPP4A, SHISA5, OR5D14, MAPK8IP1, SEPTIN8, SLC25A30, BPIFB3, BMERB1,
RETSAT, PER3, MARCO, CAPRIN1, TMEM37, ITPRIPL1, ATP6V1B1, KRT77, POU6F1, SMYD5, IGDCC3, CPA6, ZNF41, TFCP2L1, WDR87, SEMA4C, SLC12A3, NR4A1, CFAP91, F2, ANO8, SCGB1A1, TNFSF8, GMCL1, MYO1A,
MITD1, KRT4, SNN, SLC4A5, PLCXD2, CYP7A1, SULT1C2, ARL5C, TIGIT, RNF149, PLAG1, PDXDC1, NXPE3, PDZK1IP1, NXPH3, GLYAT, ASF1B, TMEM248, OLFML2B, ATG101, FGL2, GATAD2B, MMP23B, PRICKLE1, PRXL2A,
MYH11, PGLYRP2, SYNPO2L, TMEM61, AIM2, SFTPB, ACTR1B, WDR54, FOXS1, TXNDC11, RNASE13, MLXIPL, RAB11FIP4, MAN2B1, RIT1, DAZAP2, PNRC1, IMPG2, BCL2L10, LYPD1, RUFY3, SUGCT, DNAJB1, NTAN1, BIN2,
ADGRG3, DYSF, DDB2, SIRT2, EREG, SV2A, RLN3, ZNF653, OIT3, SELENOT, VSTM2A, IL36A, MATCAP2, PEX39, CD1C, IL6R, OGDHL, SFXN5, LARGE2, IL34, VDR, USP6NL, MAP3K12, FAM76A, CIART,
TIMM17B, NLGN3, KCTD7, CZIB, AMER3, GIN1, CFAP276, H3C7, PLEKHB2, TBL2, CELA1, SPINT1, PNMA6A, CPNE2, SENP1, PHAF1, CCDC80, H3C3, RAB11FIP5, PSRC1, ARL11, ITGA10, GLDN, TPST1, HSP90AB1,
NCK2, MYO7B, MINDY1, P2RY11, MYCBP, ZSCAN20, LMBR1L, OCM2, ABCA4, TJP1, TPD52L1, TRABD2B, S100A3, TEAD3, HPCAL4, B3GNT3, ADCYAP1R1, RFX5, TXNDC12, KLC4, ARL10, ZNF827, NMU, TMIGD1, GFPT2,
ANXA9, C6orf89, GDI2, BAG6, TMPRSS3, MAPKBP1, PRADC1, KDR, CAPNS2, ANKRD6, MBLAC1, SP7, BOC, ZNF606, SYPL2, SCGB2A1, RBP3, GML, DLEU7, TSPAN18, POU5F2, VAT1, RHAG, NOD1, CPT2,
SERINC4, FOCAD, TMEM97, KIAA2013, RNF103, ADAP2, TSPAN5, NRDC, NMS, TLDC2, NWD1, ZNF337, DNAJC14, MOGS, USP18, RB1CC1, ARMCX2, TIPE2, CASTOR2, PDHX, KRT80, LYSMD1, ARL9, LDLR, SOST,
GPR45, COL15A1, EGR4, DGKA, TARBP2, NSUN7, LUZP1, GZMK, GGCX, CTSK, IL27, ZNF25, ADGRG1, SEPTIN11, IL36R, PIK3R5, BRD7, SLC7A8, S100A4, CHADL, TCF7L1, TMEM127, PLXNB1, CCDC184, OR5B2,
RTN4R, SLC25A34, DNAJB12, BSPRY, HLA-DMA, SMPDL3B, TBATA, CLDN5, HYDIN, ZAP70, KCNIP3, ZNF408, CDCP2, SPTB, SLC1A3, AVEN, TTC24, REST, DRGX, CASQ2, SBK1, ECM1, SPATA31E1, CTHRC1, DCDC2B,
VANGL1, RFXANK, OTOA, TSSK4, OR5A1, DEPP1, STX8, NOTCH3, SYTL5, SERPING1, CRACDL, ST6GAL2, CLIP2, ADCY4, CDC42SE1, VPS37C, TP53I11, CFAP221, LACTB2, ASL, PCYT1B, SLC12A1, MAL, CHRM4, TET1,
UNC119, LRRTM1, RIBC1, BMF, STAP1, SLC1A2, SLC25A27, ALDOC, SUN5, C19orf25, CPNE1, HENMT1, WDR38, AMPD1, REM1, P3H4, FAM229A, CHRNA6, NACC1, AP1S1, RXFP4, SLC5A10, MOGAT3, ABLIM3, NUDT17,
HK2, GJA3, CLEC16A, SPINK8, ACBD4, CNGA3, TGM4, LRRC52, LPIN3, GSTA4, TMEM177, MROH7, H2AC21, ALDOB, LGALS4, AUP1, SLMAP, NRBF2, PROCA1, PCOLCE2, THBS3, RDH5, FABP1, SPAG4, BRCA2,
EIF4EBP2, FBLIM1, XTBD1, GAD1, PLPPR2, KCNH4, ALPK1, TSLIG3C, HOXC8, HJV, SLC6A7, DOK1, HDHD5, ADGRF5, DRC7, WDR5B, PEX11B, IL21R, DBI, TTC17, BNIPL, PAMR1, RDH8, RND2, MYG1,
AMOTL1, ARG2, H3C10, LAP3, SPMAP2L, CIMIP7, SAP130, CDHR3, DPM2, SCARB2, SHROOM4, RHOBTB2, INHBB, TMEM107, RP2, PRODH, KCNA10, APLF, APOBEC1, DDX39A, RHOC, KRCC1, ATXN7L2, LACRT, FBXO40,
RAB34, SKIC2
